# phosphatidylinositol-4-phosphate phosphatase activity

Organism: Saccharomyces cerevisiae S288C
Source: Gene Ontology annotations
Aspect: molecular function
Evidence codes: IBA biological aspect of ancestor; IDA direct assay; IEA electronic annotation

Catalysis of the reaction: a 1,2-diacyl-sn-glycero-3-phospho-(1D-myo-inositol 4-phosphate) + H2O = a 1,2-diacyl-sn-glycero-3-phospho-(1D-myo-inositol) + phosphate.

Genes annotated directly (3):
- INP52 (phosphatidylinositol-3-/phosphoinositide 5-phosphatase INP52): enables, IDA PMID:10224048
- INP53 (phosphatidylinositol-3-/phosphoinositide 5-phosphatase INP53): enables, IDA PMID:10224048
- SAC1 (phosphatidylinositol-3-phosphatase SAC1): enables, IDA PMID:10625610; IDA PMID:11792713; IBA; IEA

Identifier: GO:0043812
Synonyms: phosphatidylinositol 4-phosphate phosphatase activity
Parent terms: is a phosphatidylinositol phosphate 4-phosphatase activity; is a phosphatidylinositol monophosphate phosphatase activity
